# C2H2 zinc finger domain binding

Organism: Bos taurus
Source: Gene Ontology annotations
Aspect: molecular function
Evidence codes: IEA electronic annotation; ISS sequence or structural similarity

Binding to a C2H2-type zinc finger domain of a protein. The C2H2 zinc finger is the classical zinc finger domain, in which two conserved cysteines and histidines co-ordinate a zinc ion.

Genes annotated directly (1):
- HMGA2 (high mobility group AT-hook 2): enables, ISS

Genes annotated directly: enables, IEA (8):
LEF1 GATA1 TAF9 ZXDC MBD2 GATA2 ZXDB WT1

Identifier: GO:0070742
Parent terms: is a protein domain specific binding
